Organism: Homo sapiens
Source: Harmonizome dataset GO Biological Process Annotations 2023
Set type: biological process
Association: gene-biological process associations from curated gene annotations
Measurement: association by literature curation

Genes (11):
CDH17 CXCL13 FERMT1 FERMT2 P2RY12 PIEZO1 PLEK RAP1B RASIP1 SKAP1 SRC

Gene list: positive regulation of integrin activation
Any process that activates or increases the frequency, rate, or extent of integrin activation. (Gene Ontology, GO_0033625)
Link: http://amigo.geneontology.org/amigo/term/GO_0033625
